# skeletal muscle (part 2 of 3)

Organism: Sus scrofa
Source: TISSUES (Jensen lab), experiments channel; confidence from 1 to 5
Aspect: BrendaTissueOBO
Further genes annotated only to more specific terms: 318

A usually voluntary muscle made up of elongated, multinucleated, transversely striated muscle fibers, having principally bony attachments.

Genes annotated directly: confidence 1, FAANG, continued:
DOHH DOT1L DPH6 DPY19L1 DRAM1 DTX2 DUS4L DUSP14 DUSP23 DVL2 DVL3 DYNC1H1 E4F1 EAF1 ECM2 ECSCR EEF1E1 EFCAB11 EFEMP2 EGR1 EHD2 ELAC2 ELK3 ELK4 ELOF1
ELP4 ELP6 EMC7 EML1 EPS15L1 ERAP1 ERAP2 ERCC4 ERCC5 EREG ERF ERICH1 ERN1 ETHE1 EXOSC2 EXOSC5 EXT2 F1RY71_PIG F1SL35_PIG F1SMQ1_PIG F1SQI2_PIG F1SSK4_PIG F2R F3 FADS2
FAF2 FAM110D FAM111A FAM133B FAM13B FAM161A FAM161B FAM167B FAM177A1 FAM219B FAM222B FAM227B FAM91A1 FAN1 FARS2 FARSA FASTKD1 FASTKD2 FASTKD3 FASTKD5 FBLIM1 FBRS FBXL12 FBXL17 FBXL7
FBXO10 FBXO25 FBXO38 FBXO48 FBXW7 FGF1 FGF9 FHIP1A FIBP FIG4 FKBP7 FKBP9 FNBP4 FNIP1 FOCAD FOSL1 FOSL2 FOXK1 FOXP1 FOXRED1 FRA10AC1 FRS3 FZR1 GABARAPL1 GABPA
GALC GALE GALNT15 GAR1 GASK1B GATD1 GEMIN2 GEMIN6 GEMIN7 GFM2 GFOD2 GFPT2 GIMAP4 GIN1 GIPC1 GIPC2 GJA4 GLB1 GLE1 GMDS GMFG GNA11 GNPDA1 GNPDA2 GNPNAT1
GNS GOLGA5 GOLGB1 GPALPP1 GPATCH11 GPATCH3 GPN3 GPR137 GRAMD2B GRPEL2 GRWD1 GSTM3 GTF2F1 GTF2H1 GTPBP8 GUK1 GZF1 H2AX HACD1 HACL2 HAGHL HARS1 HARS2 HAUS1 HAUS2
HAUS3 HAUS8 HDAC11 HDAC3 HDDC2 HDGFL2 HDHD5 HERC3 HERPUD2 HES1 HEXB HIC1 HIPK2 HIRIP3 HMGB2 HMGB4 HMGCR HOGA1 HOMEZ HOOK2 HOXA5 HOXC6 HOXC8 HOXD1 HOXD9
HPF1 HPS4 HRH1 HSBP1L1 HSD17B11 HSD3B7 HSPB1 HTD2 HYAL2 HYLS1 I3LCT9_PIG IBA57 ICA1 ICAM1 ICE1-2 ICOSLG ID1 IDH1 IER3 IFI44L IFNAR2 IFT22 IFT25 IFT38 IFT57
IFT81 IGSF23 IL18 IL33R IL6R INSR INSYN1 INTS10 INTS11 IPO4 IPPK IRF1 IRX5 ISOC1 ITGAE JMJD4 KANSL1L KAT5 KATNBL1 KBTBD2 KBTBD4 KCNE3 KCNJ4 KCTD18 KDM1B
KDM3B KDM4B KDSR KGD4 KHDRBS1 KHK KIAA1143 KIAA1191 KIAA1328 KIF13A KLC4 KLF11 KLF15 KLHDC8B KLHL12 KLHL7 KNOP1 KPNA2 KRI1 KRIT1 KRR1 LAMA2 LAMTOR2 LARP6 LCMT2
LCN2 LENG1 LEPROTL1 LFNG LGR4 LHFPL6 LIG4 LITAF LMAN2L LMNTD1 LMO2 LOC100156657 LOC100513741 LOC100516039 LOC100516085 LOC100517502 LOC100520117 LOC100521069 LOC100526209 LOC100620532 LOC100621389-2 LOC100624035 LOC100624467 LOC100626015 LOC100626988
LOC100627222 LOC100627283 LOC100737821 LOC100738134 LOC100739087 LOC100739490 LOC102162880 LOC106504547 LOC110258323 LOC110259265 LONP1 LRIF1 LRP5 LRRC59 LRRC66 LSM14B LTBP3 LTO1 LY96 LYAR LYPLAL1 LYSET LYSMD1 LYSMD3 LYZ
MACO1 MAD1L1 MAGOH MAML1 MAN2B1 MAP1A MAP3K10 MAP3K4 MAP3K7CL MARCHF3 MARCHF8 MARCHF9 MARK2 MARS1 MBD1 MCCC1 MCOLN1 MCPH1 MDK ME2 MED11 MED16 MED18 MED19 MED21
MED30 MED31 MEN1 METTL13 METTL14 METTL17 METTL18 METTL23 METTL5 MEX3D MFSD12 MGAT2 MGAT4B MGST2 MIB1 MIER1 MIER2 MIGA2 MIIP MINDY3 MISP3 MITD1 MLH3 MLLT1 MMACHC
MMP19 MMRN2 MOB3A MOCS2 MOCS3 MON1B MORN2 MPHOSPH10 MPV17L2 MRI1 MRPL32 MRPL4 MRPL44 MRPL51 MRPL54 MRPL9 MRPS14 MRPS31 MSANTD4 MSMB MSRB2 MT-2B MTAP MTFMT MTFP1
MTRF1 MTRF1L MUS81 MVB12B MXRA8 MYH3 MYL10 MYL4 MYO1C MYO9B MYOD1 MZT1 N4BP2L2 NAA40 NAB1 NADK2 NAF1 NANS NARF NAT10 NAXD NBAS NCAPH2 NDUFAF5 NDUFC2
NECAP1 NEK6 NET1 NEU1 NF2 NFATC1 NLE1 NMNAT1 NOC2L NOL8 NOL9 NOP14 NOS1 NOS3 NOSIP NOSTRIN NOTCH3 NPHP1 NPM3 NPNT NR1H3 NR2F6 NRDE2 NSMAF NSUN3
NSUN5 NSUN6 NT5C3A NTHL1 NUCB2 NUDCD2 NUDT12 NUDT19 NUDT2 NUDT22 NUFIP1 NUP43 NUP93 NVL OAZ3 OCEL1 OPLAH ORC2 ORC6 OSBP OSBPL11 OSBPL8 OSBPL9 OTUD6B PAAF1
PAK4 PALB2 PALM PATJ PBLD PC PCNX3 PDE4A PDE4C PDGFRB PDLIM4 PDZD9 PEF1 PELI3 PEX16 PEX2 PEX3 PEX7 PGBD1 PGGT1B PGLS PHACTR4 PHF23 PHLDB1 PHLDB2
PHOSPHO2 PI3 PIAS2 PIGH PIGX PIK3CB PIM3 PITPNM1 PKN1 PLCB3 PLEKHA2 PLEKHB1 PLEKHJ1 PLEKHO2 PLIN5 PLLP PLSCR3 PMF1 PMM1 PMM2 PMVK PNKP PNN PNPT1 POGLUT2
POLD4 POLK POLR1C POLR1G POLR2D POLR2I POLR3H POMC POP5 POR PPA2 PPAN PPFIA1 PPIL1 PPM1D PPM1M PPOX PPP1R11 PPP1R14A PPP1R18 PPP1R21 PPP2R5D PPP2R5E PPP4R1 PPRC1
PRG4 PRKCSH PRKRIP1 PRMT3 PROS1 PROSER1 PROSER2 PRPF18 PRPF40B PRPSAP1 PRPSAP2 PRR14 PRRC1 PRXL2A PSMD5 PSMG2 PSMG3 PTBP1 PTCD1 PTER PTGR1 PTGS1 PTK2 PTMS PTPMT1
PTPN2 PTPRM PTX3 PURA PYCR2 QSER1 QTGAL R3HDM4 RAB24 RAB2B RAB33B RAB3B RAB3IL1 RAB8A RABL3 RAD1 RAD50 RALGAPA2 RAMAC RAP1B RASA1 RAVER2 RBFA RBM12B RBM15B
RBM25 RCC1 RCN1 RCN3 RDH10 REC114 RECQL RELA RELB RESF1 REXO4 RFFL RFTN2 RGMB RGS3 RGS8 RIC8A RILPL2 RIOK1 RIOK2 RIPK1 RMND1 RNASEH2A RNF216 RNF220
RNF25 RNF6 RNFT1 RNH1 RPA2 RPL7L1 RPS6KA4 RPS6KB2 RRM1 RRP36 RRP7A RRP8 RSBN1 RSL24D1 RSRP1 RTKN2 RUFY1 RUNDC1 RUVBL2 S100A4 S100PBP S1PR1 SAFB2 SAMHD1 SAP30
SART1 SBK1 SCAMP1 SCAMP4 SCAP SCG2 SCN3B SCYL1 SDHAF3 SEC24A SENP7 SENP8 SEPTIN10 SEPTIN4 SERGEF SERPINB6 SETD1A SFT2D2 SH2B2 SH3GL1 SHB SIAH2 SIK2 SIL1 SIN3B
SIPA1L2 SIRT3 SIRT6 SKIC3 SLA-DMB SLC12A2 SLC12A4 SLC15A4 SLC16A14 SLC16A3 SLC1A4 SLC25A23 SLC25A33 SLC25A45 SLC27A1 SLC27A4 SLC31A2 SLC35A1 SLC35A3 SLC35A4 SLC35E1 SLC38A3 SLC39A13 SLC39A6 SLC71A2
SLC9D1 SLU7 SLX9 SMAD1 SMAD7 SMC5 SMCR8 SMDT1 SMG8 SMG9 SMIM13 SMIM14 SMIM26 SMYD4 SNAP47 SNAPC2 SNCAIP SNIP1 SNRNP25 SNRNP35 SNRPD1 SNRPN SNX10 SNX16 SNX24
SOX6 SPAG11 SPATA24 SPATA7 SPINDOC SPPL2B SPRYD3 SPTBN1 SPTY2D1 SREBF1 SRFBP1 SRP14 SRP19 SSBP3 ST3GAL4 STK38L STN1 STX10 STX4 SULT1A3 SUMF1 SUPT16H SWAP70 SWSAP1 SYNRG
SYS1 SYVN1 TAF1A TAGLN3 TARS2 TBC1D10B TBC1D12 TBC1D24 TBC1D9B TBK1 TBKBP1 TCAIM TCEANC2 TCOF1 TCP11L1 TEAD2 TECPR2 TEN1 TENT2 TENT4A TEPSIN TFB2M TFDP1 TFDP2 TGFB1
TGFBI THAP1 THAP2 THAP6 THBS4 THOC3 THOP1 TIAM2 TM7SF2 TMED1 TMEM100 TMEM101 TMEM106A TMEM106C TMEM120A TMEM126A TMEM134 TMEM161B TMEM186 TMEM205 TMEM208 TMEM220 TMEM223 TMEM273 TMEM98
TMF1 TNFAIP1 TNFSF13 TNIK TNIP2 TNNI3 TNP2 TOE1 TOGARAM1 TOMM40L TOMM70 TOPBP1 TOR1A TP53I11 TPGS2 TPMT TPP1 TRAF6 TRAPPC12 TRAPPC3 TREX1 TRIB3 TRIM13 TRIM52 TRIP4
TRMO TRMT1 TRMT10C TRMT11 TRMT5 TRMT61B TRMU TRNP1 TRPT1 TSC22D4 TSEN2 TSEN34 TSLIG1 TSLIG3B TSLIG3C TSPAN31 TTC17 TTC19 TTC38 TTF1 TULP3 TUT1 TWNK TYK2 TYW1
TYW3 UBAC2 UBE2F UBE2L6 UBE3D UBIAD1 UBN1 UBR5 UBR7 UBXN8 UCK1 UEVLD ULK3 UNC45A UNC5A UNG URGCP USE1 USP16 USP33 USP39 USP48 USP53 UTP15 UTP6
VAMP8 VARS1 VAT1 VAV2 VPS13C VPS16 VPS18 VPS26B VPS37B VPS37C VPS45 VPS50 VPS51 VRK2 VWA8 WARS2 WDFY1 WDR18 WDR24 WDR33 WDR36 WDR41 WDR5 WDR73 WDR74
WDR89 WDR91 WEE1 WIZ XAB2 XPA XTBD1 YAE1 YEATS4 YIPF5 YJU2 YJU2B ZBED5 ZBED8L ZBTB40 ZBTB48 ZC3H3 ZC3H8 ZCCHC8 ZCCHC9 ZFP28 ZFP62 ZFP69B ZFPL1 ZFR
ZFTRAF1 ZHX2 ZKSCAN5 ZNF12 ZNF135 ZNF181 ZNF189 ZNF202 ZNF22 ZNF25 ZNF280D ZNF283 ZNF316 ZNF322 ZNF354B ZNF382 ZNF383 ZNF410 ZNF454 ZNF503 ZNF524 ZNF526 ZNF527 ZNF558 ZNF568
ZNF569 ZNF583 ZNF598 ZNF613 ZNF622 ZNF628 ZNF638 ZNF646 ZNF667 ZNF691 ZNF692 ZNF789 ZNF830 ZNF84 ZNHIT2 ZNHIT3 ZNHIT6 ZNRD2 ZSCAN20 ZSWIM8

Genes annotated directly: confidence 2, Array; FAANG (461):
NDUFAB1, PRRC2A, UGP2, PLPP1, NDUFV3, ADCY2, KPNA3, KRTCAP2, PPARGC1A, TP53INP2, FLOT1, ABCE1, MEF2A, ROMO1, EHD1, SCARB2, ZCCHC24, YWHAQ, FOXK2, ATP5PB, EIF3L, PAK1, TMEM38A, ACTG1, KARS1,
SUCLA2, SLC25A11, RMND5A, RNF11, HLA-DRA, ERGIC2, MYH11, SCN1B, NAMPT, PPM1A, VPS28, PRKAA2, FOXN3, SERBP1, SMIM11, BTBD1, HTRA1, CD164, LAMC1, EIF5, TSN, CAP2, HADH, ATP1B1, CSNK2A1,
VAPB, CAMK2D, FBXO40, EPAS1, ACTR2, C1orf21, UQCRC2, LRRFIP1, TUBG2, SOD1, MDH1, CCSER2, STRADB, MGLL, APEX1, PGRMC2, DYNLT1, LARP1, DDX6, PNRC1, DDIT4L, LOC100517166, POPDC1, APP, ACTR1A,
RBM39, CACNA2D1, PSMB6, A0A5G2QKX6_PIG, RB1CC1, TFG, OXA1L, CLDND1, MAPK1, ACSL1, VPS29, MAPRE2, STAU2, UBE2L3, AGPAT1, AK1, SRRM2, SGCA, IL6ST, SARS1, NMRK2, COPZ2, VCL, COL3A1, UQCRC1,
ABLIM1, H3-3A, HNRNPF, ARF1, ANXA5, DCAF6, PKIG, MYBPH, YWHAZ, YWHAG, RDX, SEL1L, CBX3, TMED2, G3BP1, GOT2, CAV1, ATF3, ECPAS, IVNS1ABP, CALM1, MMP2, ATP1A1, BCLAF1, CILP,
MCL1, SETD3, ARL6IP5, SUMO2, P4HA1, TIMP3, CTSH, DTNA, HNRNPK, ARCN1, MYO18B, MLEC, VIM, STAT3, PABPC1, ATP5IF1, PPP6C, PCBP2, PEBP4, SSR2, PECAM1, LIMCH1, PCYOX1, KCMF1, RRAGA,
DLGAP4, AMPD1, GHITM, AIMP1, EIF6, COL6A2, THRA, RGS5, SELENOP, TXLNB, PEX19, DCTN4, RAB7A, DMPK, POPDC3, MAPRE1, KIF5B, YIPF3, PABPC4, PPP1R3C, NBR1, SAP18, GLUL, GAMT, PCMTD1,
UBE2D4, TAGLN, HIBADH, SLAIN2, EIF4G1, FBP2, IPO5, ARPC2, LDHB, RBM24, OPTN, SRPRA, MYL12A, ZYG11B, MYADM, CUL1, PSMB1, RILPL1, GPAT4, RRAS, DAZAP2, USP2, NDUFB8, ANXA2, TXNDC15,
PLD3, FCGRT, DEDD, B2M, EIF5A, ACADSB, SRF, IDH3B, HECTD1, MED28, EIF4EBP1, EIF3K, KLF6, QKI, HSD17B12, SEC31A, ABHD16A, SSPN, NFE2L2, HNRNPL, BNIP3, CCDC43, THRAP3, HSPA5, SVIL,
TOMM22, FERMT2, NDUFS4, PGM5, ACTA2, COX6A1, SLC29A1, SON, DCN, PNRC2, UNC45B, ZFP36L1, LRRC28, POLR2F, VAPA, STAT5B, RBFOX1, ENAH, PPP1R1A, TIMP2, PGP, TSC22D1, PPM1B, RHOQ, NUCKS1,
FOXO3, UCHL3, COPS3, TMEM59, EIF4G3, DUSP1, GTF2A2, CUL3, ACTR10, ANXA11, SRL, ATP1A4, NDUFA12, ADIPOR2, USP7, TMSB10, FUBP1, PLPP3, TMEM182, BZW1, WWP1, HSPB6, MMADHC, CMBL, GSK3B,
IDH3A, DUSP10, PPP1R3A, DNAJB5, CAPN2, LTA4H, STBD1, PPP1CC, JTB, ECE2, CLIP1, NDUFV2, ITGB1BP2, ZNF207, DNAJA2, SLC25A12, IGFBP7, DYNLRB1, DECR1, RPL36AL, CDC42, PARVB, PTMA, TUBB, RNF4,
UBA3, VDAC2, NT5C2, CHURC1, YWHAB, MEF2D, WBP11, SNU13, NDUFA9, LAMA2-2, HSD17B8, CRAT, ATP6V0E1, ARHGAP35, DPM1, VCP, HNRNPA1, MTDH, ANKRD10, SDCBP, F1SF13_PIG, FDFT1, STX16-NPEPL1, DPY30, ITM2B,
NUDT3, RAD23B, HIGD2A, ESD, PSMA4, TRIP12, ZMAT2, KLHDC3, RYK, PRPF8, UQCC2, SLC49A4, SPARCL1, SLA-2, CXCL12, PSMB4, KLHL24, SLA-DQA, SERPINF1, NELFCD, MYOM2, PRKAR2A, DHRS7C, GHR, SH3GLB1,
AMOTL1, NAA50, PPP3CB, PFN2, CTSB, MBNL1, TMED10, UBAP2, TAB2, FHL3, ZFAND5, PPP2CB, SF3B1, HSPD1, HNRNPUL1, MYL9, R3HDM2, CORO6, RAB5A, ST13, MEAF6, MLF2, SYNJ2BP, FH, SETD7,
PSAP, CALU, EIF4H, LY6G5B, LAPTM4A, SELENOF, TRAPPC6B, DDX17, CAMK2G, BRD2, ATL2, SDHA, CD36, LRRC2, PTDSS1, AIDA, SYNPO2L, ROCK2, APLP2, EIF2A, USP25, MRPL17, BHLHE40, ULK1, HSP90AB1,
USP24, PAK2, UBXN1, RAB10, CCNY, PDCD6IP, PBX2, ILRUN, CHCHD3, GLO1, CCNI, GPD1, CLIC5, EPS15, AP3M1, EPRS1, ACO2, LOC100737768, CTNNB1, A0A5G2QK97_PIG, PPP1R2, FYCO1, RNF10, SLIRP, NUDT4,
EGLN1, HHATL, PPA1, PRKAB2, TM9SF3, CCN1, MLXIP, COQ9, PRDX1, VDAC3, BMPR2, COQ8A, MYOZ3, BCL6, GYS1, IVD, LOC102165761, LRRC39, BSG, CAPZB, EIF4EBP2, ATP2B1, COX4I1, PSENEN, JPH1,
ZFAND3, VPS26A, ACTR1B, PDE4D, SMAD4, CDNF, SLC3A2, DAD1, TGFBR2, TSPAN3, PPP2R1A

Genes annotated directly: confidence 0, Array (1570):
K7GRN6_PIG, LMX1B, LOC100626318, GJB1, MATN1, LOC106507488, ATAD2, ASCL4, DBNDD1, LOC641352, TRPC4, ABCB5, NCCRP1, FAM171A2, RIPPLY1, NRK, INHBA, BICDL1, RCCD1, NEGR1, EPHB3, FCAMR, TOR4A, IL12A, MARVELD3,
CSGALNACT1, LOC102166678, SCN7A, KAZALD1, ZBTB33, CCT8L2, ssc-miR-155-3p, CNTN4, RBM41, B4GALNT2, ADGRB2, MEGF11, A0A5G2RGZ8_PIG, APLP1, KLHL3, MGAT5, LOC100518052, NGFR, PLAG1, NALF2, C1orf112, LOC396787, DOK1, ADGRF3, MMP1,
ARHGAP30, LOC110259001, MDFI, SDSL, RIMS1, HAX1, SLC35A2, CHADL, KASH5, PGLYRP2, TMEM213, CLDN17, DPP10, FGB, LEF1, TBX20, CCDC188, RIPOR2, MBOAT2, DRAXIN, LOC100737069, IL18BP, MCF2, LOC100154757, EPHA8,
SGPP2, NOL4, PRKCZ, TRPM6, CPS1, ZIC3, SUV39H1, ADCK1, TCEAL1, KPNA7, MAP6, VMO1, LOC100624149, TMEM132B, NKX2-1, RGR, IL18R1, VILL, MGAT5B, PNPLA1, FAM110B, SMS, PTGER3, ALKBH4, ALDH1L1,
BEND4, SHTN1, GFRA4, SRXN1, IGSF9, KLHL1, TBC1D8B, RIMS4, LOC100513415, F1RYH2_PIG, F1S987_PIG, LOC100155138, RRH, XRCC3, TFE3, TMEM239, FOXRED2, SPATA17, LOC110260678, UGGT2, DFFB, RPE, E2F5, DYNC2I1, F12,
GPR68, LOC100157987, SP7, ANKS6, TFF2, PTCRA, FOXF2, PRSS57, GPR173, ATG9B, ALOX15B, SLC5A2, RAB11FIP4, OBP2B, FAM89A, MROH6, TLL1, MAML3, SH2D6, BTD, PPP1R13L, LOC110258900, C2orf72, PLS1, INSYN2A,
REXO1, CTSO, GALP, KCND3, FAM3A, PKN3, ITIH1, PLEKHG5, COL4A6, CFAP65, I3LN83_PIG, LMTK1, MIR411, IZUMO1R, MYEF2, ONECUT2, DUSP2, C15orf48, SBSN, CCDC120, WNT1, LOC100520342, SLC9B2, LOC100518442, TAC4,
GLI2, PGRMC1, POU3F4, UPK3BL2, INPP5D, LOC100153719, NEXMIF, FOXP2, ACKR2, PPP2R2C, ARHGAP28, RAP1GAP, UTF1, SLC24A2, MC3R, GPC4, STK33, ATP6V0A4, SLC15A2, LOC100157508, VAMP1, LOC102159067, LOC100520313, EMX1, SLC16A6,
ADGRB3, GRIN3A, PCSK4, TFAP2A, THEMIS2, VDR, PYROXD2, LOC106510297, RIMS2, ZSWIM9, SLC35F3, NTN5, PPAT, SLC32A1, DTL, GRM1, PNPLA4, B4GALNT1, PDC, LOC100152873, ssc-miR-2320-5p, ARHGAP45, PRSS56, MTCP1, AKAP17B,
PARD6G, TMEM116, HYKK, CES3, MMS22L, LBP, SLC13A4, SLCO2B1, SKOR2, GRP, DCX, ZDHHC15, CCNQ, MDGA2, TRIM15, RANBP3L, HOXB1, KIRREL3, BATF2, MEPCE, WDR35, FOXI2, MICALL2, SFI1, TRMT9B,
DCLK2, SEMA4G, KRT18, TAS2R9, RHCG, LRRC4, TUB, NAPB, CNDP1, CCDC185, FGF12, LRRN2, RAP2C, CRNN, WNT7A, RPS6KA5, WNT9B, IHH, ABCG8, EXPH5, A0A5G2QGQ9_PIG, MIR99B, CACNB2, CDH23, PIP4P2,
AMMECR1, IGF2BP1, PSD3, ENOX2, OPRK1, CDCA7, SPINT2, SLC16A13, KLF1, LOC100625810, SH3BGRL, UPP1, KIF2C, TXLNG, SYNDIG1L, LOC100153094, ZNF541, C6H19orf18, SPRYD4, PRPH, PDZD7, LY6H, ERICH3, CYP2J34, SUSD3,
F1S6W1_PIG, FAM177B, LOC100155759, UTP14A, SP9, FA2H, KRT25, HOXB4, CELF6, KCNS3, ZNF26, UNC119, REPS2, LOC100156995, KYNU, MSC, PTH2, IQSEC3, KRT10, CCDC33, TBCK, TMEM237, LIF, A0A287BQ31_PIG, TRAF5,
LDLRAD1, RAI2, HOXB9, NGB, ADD2, SPNS3, HES3, A0A287B5P1_PIG, OR10A4, CCDC60, LMX1A, VSTM2L, WDR97, CPN1, ZFP92, SLC26A5, WDR38, LOC100153913, MERTK, I3LM43_PIG, CH25H, LRRC38, SLC29A4, LOC100516511, PHYHIP,
SCML2, COL11A1, PILRA, SGSM1, PRLR, TMEM45B, CLDN8, AGPAT4, PTPRU, C14H8orf74, SDC1, LRP8, COL13A1, RAB26, KISS1, RNF222, FBXO17, ZBTB8A, CNR2, GPRASP3, ZNF287, TC2N, PARD6B, LOC110255204, LOC100525476,
ZNF674, GAB3, C2orf73, PCSK9, LRRC43, TCFL5, HTR3A, CUL7, RASSF4, PNCK, TREM1, ITGA8, OIT3, OTUD6A, HOXD3, MYO1G, INTS6L, TMEM151A, MAN2B2, TSPAN11, NLRP7, COLQ, PDIA2, SYN1, CNTN1,
AMT, CDH2, ETV1, PROX2, PLCH2, CD48, GDF2, FSTL5, LOC110257692, STMN2, I3LQ36_PIG, SLC12A5, PTPN23, SMC1A, POC1B, PIGZ, A0A5G2RFA1_PIG, GRM7, SIGLEC5, SLC24A4, SPTA1, NECTIN1, LOC100151922, CBLN4, C5orf30,
GPR37L1, WDHD1, TLE3, FXYD2, PMP2, MOGAT2, SPSB4, PRDM10, RRM2, TGS1, A0A5G2QQM5_PIG, SIDT1, MARVELD2, ANLN, LOC100523076, MIR187, LOC100124654, ITM2A, GASK1A, H2AC1, OSBPL3, ARL11, PGLYRP1, CHAD, BHLHA9,
CARD14, RASGRP1, NCF1, CEP41, SLC28A1, PAQR4, GNG13, NHSL3, ATP6V1B1, C1QL3, GRIA1, LOC100736710, TBX4, KCNU1, FGF23, SOST, GPR176, EDDM3B, CCNB2, LOC100525318, MACROH2A2, TTC7A, SH2D7, ST6GAL2, TEX44,
FOXL1, CLC, LOC100515837, MGAT4C, LOC100155823, EGFL6, EXD3, ASAH2, KAZN, GRAP2, AURKB, RAB20, KCNIP1, MASTL, TMEM54, IGSF11, A1CF, DBP, CDCP1, SLC12A9, LRCH2, LOC100156119, LOC100157169, PRSS12, NPFF,
MIR652, POU2AF1, KRT32, ALAS2, CNNM2, GLRB, ANO9, NPY1R, SGCZ, OCSTAMP, GJD4, NRL, LOC100514986, DUOX1, TET3, GALNT5, PJA1, TMEM25, PKD2L1, ELAVL3, CMTM5, MYCL, LOC110255374, OR6P1, SLC68A1,
KCNK15, GAREM2, SRGAP1, NTNG1, LRATD1, ELAPOR2, SLC25A21, SIM2, COL9A2, DMRTA2, CTRB2, LOC110259006, C15H2orf69, NEURL1B, FCSK, CLEC19A, PLEKHA6, FBXO39, GAS2L3, RFWD3, GCKR, INS, FBXO41, TCF23, HOXA2,
AP3M2, SLC27A3, LRIT1, PDE1B, NPHP3, CYFIP2, OR51F2, C1orf210, CA10, MAPK4, F1RXJ3_PIG, ZNF182, KLHL14, SORCS3, DYNC2H1, ZNF792, WDR87, TLR5, FLT3, LOC100523913, H2AW, FOXA2, SGTB, CDH18, LCAT,
NLRC3, LRIT2, CDX2, ADRA2B, LOC100152475, USP35, UGT1A6, HPD, VSIG10L, LOC100514356, SERPINB5, KRTCAP3, HMX2, LOC100521825, KIF20B, SNX18, OASL, VANGL1, RINL, PARVG, ENGASE, PACSIN1, L1CAM, LOC100512976, VWA2,
C5H22orf23, NEFM, PKP1, GRK7, MIR34A, LOC100525729, IBSP, PHF10, CFAP70, KCNK1, LHX8, LOC100155678, SASH3, CHEK1, LDAH, NKX2-4, MYO16, LOC100523079, TIAM1, SLC25A53, LRRTM3, N4BP3, LOC100622424, WFDC3, CRYGN,
AK5, DSG1, CCDC22, CYP7B1, SCN3A, SOHLH1, LOC100738412, CYP4V2, FBLN7, IKBKE, KLHL13, LOC100519506, NRARP, EBP, DNAH11, LRATD2, FAM217B, DUOX2, WDR27, CHGB, TTC39B, PHGDH, EDAR, LOC100156611, NDUFA1,
SDF2L1, PALM2AKAP2, EPHA7, A0A287BDN8_PIG, LOC100516797, CA11, LOC100523805, LOC100624086, GRIP2, LOC100523670, NACAD, LOC100515042, MIR146B, GPR183, FAM181B, ST8SIA1, FUT9, LOC110258581, LOC100737060, PLEKHS1, LOC100158011, C3orf18, PKLR, CLDN23, BARD1,
MIRLET7A-1, WFDC5, IKBKG, MIR29C, KCNG2, GALNT7, F1RNR1_PIG, MIR505, CNKSR2, MYT1L, RAD51AP1, PRSS16, P2RY13, FANCG, NPTX2, PPEF1, CLEC11A, RAB36, CSF3, NT5C, KCNG4, ANKRD60, HOXB6, MIR218-1, C16orf58,
NKX2-8, RASD1, CNIH3, PIGV, MMP7, STK26, EGR3, CELSR3, MSANTD2, SCRT1, PCSK2, IGFALS, CFAP184, SCIMP, CFAP157, SMPD3, STAG3, POU3F1, HAND1, A0A5G2RDH0_PIG, SUSD1, WNT2B, CACNA1I, FAM199X, KIAA2012,
EDA, ZMYND10, AGTR2, GRIK5, PHYKPL, OR51E2, CYP11A1, SCN5A, ISX, TMEM151B, TMLHE, PCYOX1L, CHM, CLDN14, BCOR, TMEM255B, PABIR2, ISM2, FOXI1, KRT72, NKAP, SAMD14, EPB41L3, ADORA2A, GDPD5,
FAM81A, NRIP3, OTOS, MSI1, LOC100620339, GPR52, CHST11, RAB19, ZNF648, LCN10, MNX1, HPS5, LHFPL7, LOC100738739, AVP, VWC2L, KMT5B, SNX20, ADAM11, BPIFA1, NR0B1, DNAH9, ANKS3, ACTRT2, DNAAF8,
TLCD3B, F5, LOC100511340, APOA1, CITED4, ABHD17C, LSAMP, JPH4, SYT1, ANKRD6, WNT5B, MAP3K13, ABHD15, POLD3, MAP3K9, ZNF536, SMURF1, CRISPLD1, PRPS2, NKX2-5, PRDX4, TMEM102, FOXD4, PRDM5, IL21R,
LOC100519710, LOC100520991, MAGI2, E2F1, SCNN1D, RIMBP2, MS4A12, RDH5, CCDC162P, SLFNL1, LOC100622415, LOC110255232, TRPV5, MX1, BRINP2, PNOC, GRHL2, LOC100738083, ARSJ, MMP24, SEC16B, PLP1, USP11, WDR31, FFAR4,
TMEM26, TTC24, KCNG1, CHN1, WWC1, FAT3, PLB1, FTCD, SLC34A2, SSTR1, IFNA1, PDYN, HOXB8, ADAM21, SH3GL2, ZAN, PLK1, RELN, LRRK1, DMRT1, MIR100, IGF2BP3, VSTM2A, WNK3, WDR62,
BDKRB2, CCDC66, SHROOM2, SPATA18, LCK, NCMAP, NDP, A0A5G2R0J5_PIG, NPL, HS6ST3, PRR19, SYNGR3, MIR124A-2, ASB11, SPMI, TMEM145, RTN4RL1, LOC100154782, LOC100524388, REG4, TLR8, CELA2, FNDC8, KIF26B, DHX58,
DPYSL4, POLR1F, DTX3, LDLRAD2, ADRA2A, PTH2R, TBX19, UNC5D, CELA1, AMER1, MIR429, LCN15, GJD2, AK8, SMARCA1, NR5A1, C11orf53, ADGRG5, CTNNA2, CFP, IGSF21, VIPR1, APAF1, GATA5, HOXB5,
RAD54B, SV2A, SYT11, DPF1, SYTL5, SEMA4F, FGD6, CCL17, LOC100158167, COLGALT2, GPR15, APOBEC3B, SOAT1, LY75, TSR2, AWAT2, TRAF4, DIAPH3, HAPLN3, LOC100512810, NRG3, TBC1D22B, PRKAR1B, SEC14L5, DENND11,
HENMT1, GRIN2A, HCRT, MIR98, SNPH, CXorf38, HSD11B1L, ASAP3, VENTX, A0A287B8J8_PIG, MED24, PIN1, ZNF365, FERMT1, BSX, LHX9, KCND2, POLR2J, CAMK1D, GPRC6A, CIITA, STX6, FCGBP, TBATA, LRRC18,
TMEM86B, C9orf131, NTM, TMPRSS6, FAM117A, PDE10A, LOC100623999, HS3ST3A1, SLC16A9, DOCK5, BTBD19, FRMPD2, PRF1, FAM124A, ZDHHC23, F1S1H9_PIG, ELP5, GUCY2D, OTC, DDX4, MOK, COL19A1, SHISAL1, TOX3, LOC100517900,
FOXM1, UPK2, STK32A, LHX2, COL4A4, NIPSNAP1, SLC45A2, KCNK17, MAGIX, LRWD1, MAP3K12, CCDC24, ANGPT4, PAG1, MAGEB18, TMEM181, TCEAL4, DHCR7, PRDM1, ERI2, SAMD5, CD22, ST6GALNAC5, NOXA1, LAMC3,
DMXL2, SERPINA5, LAMA3, CCL11, NOS2, CFAP58, TIPE3, LHX4, FTSJ1, CPNE5, TRMT2B, A0A5G2R6Z1_PIG, A0A286ZW56_PIG, STX1A, TEX14, SORL1, LOC100525053, BTN1A1, PLPPR5, LIPM, ITPR3, CLDN11, HHIP, LOC100518305, PDE11A,
SPACA4, APH1B, CPNE4, AMELX, OLIG1, STK36, XYLT1, LOC100154723, HELB, MTHFSD, FHDC1, KLK1, HAUS7, PAMR1, PBDC1, CLDN4, FGF8, CEP192, SNED1, RPRML, AVPR1B, OC90, WDR45, NEDD9, HOXC13,
ITIH2, SMC2, CACNA1G, ssc-miR-545-3p, DLX1, MMP27, CFTR, PLPP5, C1RL, PSD, LOC100152712, C11orf80, ADAMTS4, F13A1, CASR, HNF1B, ZNF268, TFCP2L1, GNRHR2, AIRE, ENTREP2, ZC3H12D, COLEC10, NPSR1, TMEM270,
HSD17B1, AHSG, OR4K2, ZNF2, CABCOCO1, DOCK11, HGF, SP6, FAM149A, SRSF12, TDRD1, SULT4A1, SLC45A3, CALML5, ssc-miR-708-5p, FAR2, FFAR1, KCNA3, LOC100156766, HMGCLL1, MED12L, AAAS, MIR484, P2RY12, CASS4,
SLC29A3, MLN, GNG14, CASP8AP2, LGALS4, HMX1, LETM2, MIR1285, SRCIN1, KCNMB3, CCN4, TNFRSF4, GDF10, GXYLT2, ZBTB26, EEIG2, KLHDC7A, TGM3, DMRTB1, HPS1, PCYT1B, MIR214, HMGA2, ADGRG2, ZNF184,
UNC80, RBP7, SLC2A5, CALY, BANK1, LOC110258217, PIR, NPAS3, BOK, LOC100520042, MPZL3, CDK1, LDLRAD3, A0A5G2QZ01_PIG, POU6F2, MIR205, SLC22A15, LOC110255360, LOC106504545, SCN2B, NANOG, ESCO2-2, NPTXR, LOC110255217, SLCO1A2,
QRFP, OR10Z1, EYA2, MREG, SLC2A7, LRRC75B, CIMAP1B, SOX11, TOMM20L, ELAPOR1, SEZ6L, FIGN, LOC100512174, PTPN18, EME1, CNTN6, FGG, F1RI37_PIG, ADCY6, A0A5G2QZE0_PIG, CC2D2A, TRAIP, TACC3, MIR181C, KLHL32,
OR4K17, LOC100517771, SHOX2, YDJC, LOC100739499, CDH6, ZNF467, DDX60, DBH, PRDM6, IL10RA, LOC100737988, CCNB1, DNAH12, MCCD1, NKX6-1, GATA4, KIF15, P2RY14, SLC1A7, DRD2, UBASH3B, A0A287BI91_PIG, FAM78B, A0A287ALR0_PIG,
PIF1, SLC9A7, CLIC2, LOC100152878, SLC45A1, ARNT2, LOC100516631, SLC7A10, LOC100153240, NEMP2, GC, AP1S2, SGSM2, CNTN5, ACKR5, ADAM8, PLA2G1B, SYCE1, SCIN, LOC100620277, ZNF449, FAM171B, OSBP2, LOC110259104, SH3TC2,
CYP2C293, PRSS22, SLC30A8, CTCFL, B3GAT2, WEE2, SLC2A11, PAK3, GALNT9, CD37, LOC100515784, HOXB3, RPL10L, KCTD1, ADGRA1, KRT82, VEGFD, OSR2, CSF2, ZNF582, SYT13, LOC100523420, REM1, MIR2411, MCHR1,
RXFP1, TSPO2, ABHD1, PCLO, ADCY10, F1RHG2_PIG, METTL25, PRDM12, QRFPR, RIMKLA, RTTN, SUSD4, SIGLEC15, NRXN1, CCBE1, CADM3, FBLL1, CRYM, LOC100154405, TMEM158, OLFML1, F1SUX2_PIG, HOXD10, LOC100525471, EEF2KMT,
OR51E1, COL8A2, DISP3, FNDC5, UNCX, SFTA2, MAML2, LOC100524156, FMN2, STS-2, NCKAP1L, SPICE1, KCTD17, SLC10A2, ADAMTS8, HDAC8, MIR9-1, F1RXJ8_PIG, IGSF1, LRRC24, CHST7, RORB, ARMC9, PRR35, CPEB1,
CCDC177, CTRL, TREX2, SEMA4C, C14H22orf15, POLE, SLC16A12, BMAL2, LOC100737816, TNFRSF19, FAM221B, HNF1A, CAMKV, STRA8, SPAG1, LOC110258855, LCN6, A1BG, LOC100523835, APEX2, LOC100154959, PARP8, GFRA2, STAB1, SAG,
P2RY10, SYT9, PDE9A, ADRA1B, GAS2, RASSF10, MESP1, RFX3, QRSL1, SLC47A2, FGF21, RAB27B, RNF182, F1S9H7_PIG, CDH16, VANGL2, EFNA5, WDR19, GP2, PON1, CCR10, OR6K3, NXT2, F1SSN1_PIG, NR5A2,
CD28, NCAPD3, JADE3, RUMY1, PLA2R1, ASTN2, LOC100737912, AMN, HEPACAM, WAP, DNAJB3, CD8A, APOOL, LOC102165484, KCNE4, ARHGAP39, EGR2, FRMD1, BFSP1, RENBP, TLR9, STEAP1, MDGA1, SSR4, LOC100156062,
PRR15, CYP2W1, CD69, DQX1, ALG8, SPATA13, A0A287BRI2_PIG, CORO1A, NFKB1, DENND2C, RHPN2, KLHDC8A, BCAP31, MTM1, MAPK10, RIPK4, STK32C, SLC6A4, ROR1, LOC100521877, CHDH, BCAS1, CREB3L4, MIR504, PROK1,
FCRLA, HSD3B1, PNLIP, PRICKLE2, WDR90, RASL10A, NICOL1, ENO4, SLC66A2, UPB1, RNF151, CACNA1E, NIPAL4, MYCN, CLCN5, XRRA1, SEMA3A, TCF21, LOC100513800, SLIT2, PARP12, TKTL2, PHF8, IFN-DELTA-5, TLCD1,
AS3MT, ATP4B, KRT75, TLDC2, EMID1, TMEM79, ssc-miR-28-5p, ABCC10, LOC102158088, LOC102165149, KRT73, SLITRK5, CLEC7A, IVL, FXYD3, MIR105-2, HAS2, GREM2, LOC100516454, TBC1D30, DIO3, FZD10, CEP131, EMILIN3, KLHL42,
F1ST22_PIG, GLI1, I3LA07_PIG, WRAP73, HAVCR1, MID1IP1, ZNF711, TMEM198, FGFR3, CLDN18, SLC2A13, FBXO24, AQP9, VIPR2, C12orf50, RGS1, LRRC73, BPIFB2, SVOP, OGG1, BEST1, SLC44A4, NEK10, SOX21, LOC100736743,
SLC25A47, C15orf39, ADAMTS6, HOXA13, EIF1AD, PTPN7, LOC100513259, LHCGR, SLC41A2, DLK2, FAM117B, PRND, PRRT2, FOXB1, NHLH2, CALCR, I3LP47_PIG, CRACR2A, LOC100514860, PLCH1, MED23, GSTCD, IL25, MAMDC4, TMEM229B,
SFT2D3, MINDY4, LGALS12, ATP10B, KLHL35, GDAP1L1, KIF17, ORAI2, MMP23, DDN, OIP5, MID2, ANKRD22, DISP2, ASPHD2, PIANP, HPSE2, BSPRY, LOC100512549, AMDHD1, LOC100522263, PLEKHH2, RHCE, ABTB3, NLN,
OLFM3, TPBG, LOC100153093, MICAL1, NCKIPSD, MIR196A-2, TTC9B, CMKLR2, DOC2A, SCNN1A, MCM4, DENND2D, FAM3B, RUFY4, ABCA7, HELLS, LOC100154323, LOC100515166, LOC110258722, A0A5G2R693_PIG, FOXA3, SLC52A3, GRIK3, LRRC15, RP1L1,
LOC100518301, TFR2, TMEM67, CYP4A24, ssc-miR-19b, CNTNAP5, BTBD17, BCORL1, DPP3, ACER2, PLPP2, TRAPPC2B, PRICKLE3, AMBP, SLX4, PCGF1, SLC5A8, PLD1, NFXL1, CNTN3

Genes annotated directly: confidence 1, Array (737):
RASGEF1A, FREM2, NAA10, ARMCX2, LOC100524431, NRSN2, MIR1224, F1S975_PIG, C1QL4, MIR503, MAOA, DLEU7, SCART1, UTS2, FGFR2, CD99L2, SCML1, SHISA9, FGD3, A0A5G2QG23_PIG, HAMP, MED14, CSRNP3, CHGA, DPP6,
WWOX, ZNF831, FAM178B, LOC100521562, MIR320, OGT, FAM170B, LOC100513517, SLC9A6, A0A287AX26_PIG, K7GKB8_PIG, MAD2L1BP, HES7, ADCYAP1R1, AZIN2, CD84, CETN2, KIF21B, HDAC6, LHFPL1, LGI3, INHA, RNFT2, SVEP1, SPO11,
LOC100518170, LOC100624131, IMP4, F8A1, CDC7, CD4, HIPK4, PARP14, ADGB, TAB3, TMEM209, F1RXG7_PIG, QPRT, ITGA2, LOC100624648, PHETA1, ACSL4, APOA4, UTP23, CCDC97, SPOCK3, XKR4, MIR130B, CITED1, GSG1L,
VASH1, TMEM191C, FGF13, RUNX3, BCL11B, HCCS, KMO, ZNF644, ZNF75D, DDX3X, ARHGEF26, GAP43, NFASC, SMARCC1, ROBO1, RLIM, WNT10B, GRAMD2A, F1RNZ2_PIG, CCRL2, DLC1, WDR86, PRPS1, ADAMTS10, STAG2,
RAB9A, CTPS2, PCLAF, AFF2, TIMP1, SYNE1, ANOS1-2, AQP5, APCDD1L, MEX3A, IZUMO2, PDCD1LG2, ABCA9, TTLL3, DGKQ, LOC100513889, GPC6, DGKH, ILDR1, DLGAP2, SH3KBP1, ERFE, C20orf194, LPAR4, MIR324,
WT1, MIR935, ARMCX3, HVCN1, SEMA3D, UPF3B, MIR95, MCOLN2, GALR3, SNAI2, LOC100623255, FNDC1, LOC100522225, ATP6V1B2, LOC100157785, SLC11A1, CPLX1, TANC2, MED12, ZNRF3, DSPP, DERL3, TMED8, ARHGAP32, TMEM278,
UPTI, EFS, RNASE1, EMX2, OR6V1, XK, MIR342, SNORC, TM4SF20, DUSP18, SPATS2, CSF3R, ANGPTL7, NHS, SPINK4, BMP7, CYP3A22, FGD1, LOC100514909, TUBB1, TRIM9, ALPK1, SLC7A7, LOC110259080, ERGIC3,
PIP5KL1, LOC100519473, LOC100518330, PSMF1, NCAPG2, MADCAM1, FOXJ1, RAC2, CELSR1, NOVA2, NME4, SLC10A3, TMEFF2, LOC100153340, MIR383, MYBL1, LOC100157018, TSPAN7, GLIS3, RGS6, FILIP1L, SLC6A17, LOC100153205, CACNG4, NGEF,
ABI2, FOXO4, MIR149, CPXM1, PTPRD, MAL2, TG, LOC100627167, BRI3BP, MIR338, TPPP, KNDC1, MIR192, HSPA12A, OR13G1, ALMS1, PRRG1, PHEX, IYD, PAPPA, LRRC27, TCHHL1, SPRY3, RNF181, LOC100152710,
TMEM37, EPHA4, DNHD1, NLRP12, SYAP1, WDR13, LOC100513346, MMGT1, GP1BB, FBXO33, LRRN4, PCDH15, HMX3, ABCB9, LAS1L, GK, BBC3, FSCN1, TRAPPC9, SHANK1, KIT, ADAM12, SYCE2, NAB2, CLMN,
PIGA, ALOX5, LRRC3C, ARHGAP42, ATP2B3, MIR210, CRB2, DIPK2B, AIFM1, H2AC21, ARHGAP6, LHB-2, LSM1, PFAS, CD109, SORCS2, AGAP2, ARSL, EPB41L4B, F8, CABLES1, GZMM, TMEM68, THOC2, TRAF1,
TUBB4A, FAIM2, TRERF1, TRUB1, MIR185, ALG13, ARSA, OCRL, CEACAM16, PAK6, FCN1, SRPK3, PLA2G2C, CHI3L1, EFR3B, MIR107, NRROS, ANKRD44, MIR1343, ssc-miR-199b-5p, ACOT9, PLXNC1, PON2, ELL, CRHR1,
FRMD4A, PLEKHG2, PCDH9, LOC106504189, FMR1, KDM6A, F10, LOC110257159, POU2F1, NLRC5, LRRC45, TRPC1, F1S7L1_PIG, MMP16, LRIG3, ADRB1, EDNRB, GRIA3, TTLL10, CD2, SLC18A2, NSDHL, FOXP3, BCL2L11, CAND1,
XIAP, PRM1, SLC25A43, GPC3, SCN8A, CDK6, SPRED3, MYBL2, OFD1, RASSF2, LTA, NNAT, BCAT1, PFKFB1, SLC12A6, INF2, PRR30, ERBB4, TENM1, GREB1L, CENPI, ATP6AP2, ZNF362, SOX13, PAPSS2,
LOC100624226, ADAMTS5, CYP2A19, LOC100153366, TNFAIP3, PCSK1N, SLC7A9, MIR181A-1, TMEM185A, FADS6, LRTM2, GNL3L, ssc-miR-92a, APOO, IGSF3, BLNK, CYP21A1, ADCY5, KCTD3, ASPNAT, HSD17B10, LOC100513868, CA5B, ssc-miR-30a-5p, CD1D,
TNMD, CSF2RB, PIK3AP1, PHYHIPL, KCNC3, LZTS1, PCDH19, LOC100524855, MIR212, VTN, CHIC1, DCT, SLC25A5, WSCD1, ESPNL, LOC100154182, LOC110258620, RHOH, BBX, MORF4L2, CDKN1A, NTRK3, MROH1, ATP5MF, CDKN2B,
BCLAF3, NDEL1, ANKRD34C, ADAMTS12, FOXQ1, CYBB, ADAMTSL3, PHF19, EPHA5, PABPC1L, KCNJ3, GZMB, LOC100152940, CLDN3, SLC2A10, CD3D, PLA2G3, CCL4, SFMBT2, PLEKHM3, TBXAS1, GRIPAP1, IL17F, ITPA, RNF224,
ENTPD7, VMA21, COL11A2, VAX1, KCP, LYZL6, KLHDC10, NPPC, OSCAR, TLCD3A, DOCK8, HAND2, LOC110259162, CSPG4, A0A287B5Q2_PIG, CACNG8, HAS1, MIR326, TCEANC, PHETA2, CIDEB, PI15, PHACTR3, PHKA2, TMEM255A,
CSMD1, ACE2, PPT1, KIAA1549, ATP11C, ZBTB7C, PDK3, HS6ST2, PAX2, ADGRL3, VWA5B2, IRAK1, VBP1, ZFP14, MAP2K6, CASK, SLC26A1, TAP1, IL13RA1, LGALS7, PLXNA4, MIR30D, CD72, EEF1AKMT3, TMTC1,
ssc-miR-769-3p, CPPED1, CSDC2, KLHDC7B, EIF1AY, NR1I2, MBNL3, ADAMTS13, NMUR1, MBTPS2, ssc-miR-455-3p, C1QB, DPEP1, CDKL5, TSPYL2, CCNT1, PRKAR2B, GRIFIN, TRANK1, KDM5C, ITGA3, LOC100157955, MIR7-2, TAL1, CCDC74B,
SQLE, SARM1, COL22A1, FOXE3, GIGYF1, NOVA1, LMO3, SYNGAP1, FAM120C, SOX9, LOC100517649, CYSRT1, MOSPD2, DNMT3B, MECP2, GRIN2C, A0A5G2RBJ3_PIG, RBM10, PRAP1, ARHGAP36, GATA3, ADAMTSL1, MAGI3, ELF4, ART4,
ABCD2, KCNN4, FICD, SACM1L, UBE2A, GHRHR, RMI2, FANK1, SSTR5, LONRF3, CDS1, ABCG5, SLC38A5, HPSE, MTMR7, KRT15, DIAPH2, DLL1, PSMD10, ssc-miR-2366, SYN2, KCNE5, ADAM22, ZMYM3, SLC5A9,
LOC100524508, PREX1, NDUFB11, SH3PXD2B, ARG2, PDE1A, H2AC12, TMEM268, NFKBIZ, DKC1, PLPP4, MIR181B-2, RTN4R, CENPM, HOXA9, VSIG4, SH3RF1, MIR27A, NAALADL2, TLR2, ARFGEF3, ICA1L, SYNE4, CCDC39, NR4A2,
COL21A1, MOSPD1, NPW, MESP2, HNF4A, SLC35E3, PRRT1, ZDHHC9, LOC100156664, NRXN2, MAP2, MIR133B, MATN4, ST8SIA2, MEGF6, CSF1, MAGED1, HPGD, TENM3, BRICD5, GAL3ST1, LOC100512210, ARHGEF16, LOC100153468, MST1R,
CYTH4, LOC102165849, MID1, EGLN3, NHSL2, DACT2, ENPP2, EN2, LRRC47, GUCA2B, SYNDIG1, MIR23B, MTMR1, ERMAP, CNTLN, ADGRL1, LOC100624329, FOXN4, VIL1, HHAT, GFAP, AK4, STIL, SORCS1, FUNDC1,
COL2A1, LOC100521140, PLTP, CD79A, LOC100154128, RDH16, FZD5, LRRIQ4, MIR874, COX10, PLEC, CYP2D6, RTL1, PRRT3, ZNF618, F1RF63_PIG, ARK2C, LOC100154042, GOLGA7, MIR23A, NBEAL2, PCSK5, DAB1, A0A287B6P1_PIG, STOX2,
NOL4L, ssc-miR-1249, RBM47, RYR2, TOP2A, GPRIN1, HIC2, AOC1, LOC102158693, SACK1A, SLC10A7, PWWP3B, OAS2, RIGI, MAMLD1, CPLANE1, BICD1, NKRF, THSD7A, LOC100154979, F1RIK6_PIG, SRPX, SPAG5, NTMT2, WNT4,
CRYBB3, PIGB, LOC102164547, ssc-miR-296-5p, OSR1, CARF, CDH22, PLXNB3, ATP7A, CADM2, ENDOD1, WFDC2, UPRT, LHFPL4, NAV3, LOC110258131, SGSH, TNFRSF18, LOC110258642, SLC40A1, TAFA3, OPHN1, KLF8, FLRT3, BNC2,
ssc-miR-139-5p, RAP1GAP2, ssc-miR-365-3p, UHRF2, VAMP7, TP23, FIGLA, MCM2, MIR195, MAGT1, ZNF280C, H2AC20, KCNC2, MIR182, LOC110257935, SCAI, EPHB2, SLC8A2, KCNIP2, PDE3A, XKR6, EGFL8, TNS3, DNM3, HOXA10,
ADORA1, I3L7K4_PIG, TMEM144, PIEZO2, TRPS1, PIK3R5, MIR105-1, RPL39, RBBP7, PAEP, AHNAK2, HCN3

Genes annotated directly: confidence 1, Array | confidence 2, FAANG (933):
LMAN1, ANK3, PLEKHM2, DYNLL2, PAFAH1B1, HS6ST1, TNPO3, EEF1D, ETFDH, KIF1B, PDK2, FIS1, NR1D2, CHMP5, UBE2H, NDUFS7, GRB10, ZRANB1, MAPKAPK5, GSTK1, ATP1B3, ARL1, PDIA3, GLUD1, PYURF,
RRP15, EDF1, NIPSNAP3A, CCT4, LOC100512195, GGTA1, TMEM131, MARCHF5, ACTR3, LAMTOR5, KPNB1, ZC3H15, DNAJB9, CHD4, ME1, RAB2A, OGDH, SCRN3, EIF2B5, CEP95, ZNF280B, MRPL20, SERINC3, COPS4, RSRC2,
TMED4, TM6SF1, SRSF6, PDAP1, HDGF, TIMM8B, B4GALT5, KLF9, XRN2, UBE2Q1, EIF1B, GALNT11, TXNRD1, AAGAB, AKT1S1, ABCF2, AGO4, CRKL, INPPL1, CCPG1, CALCOCO1, SCAF11, BTG1, FAM114A2, GSPT1,
ENTREP1, PDLIM5, PA2G4, ALPK2, KCTD9, PEBP1, PSMD7, PHKB, ABHD2, PSMB3, AKIRIN1, ATP6V0C, PDK1, STK40, TMEM184C, ACTR3B, SGCG, SET, MBD2, CITED2, PREB, KAT8, TAF5L, PSMD1, PRORP,
AP2M1, EIF3A, UAP1, DCTPP1, MAP1LC3A, MRPL1, CLTC, MAK16, MAN2A2, BAG5, RBM17, GABARAPL2, TRAPPC2L, ACAA2, RCN2, YWHAH, NDUFS1, MFN2, SEC11A, ILK, TMX4, ADD1, DTNBP1, CSTB, SEMA4D,
ENO1, TEX261, CUTA, RND3, TTC1, VKORC1, PSMD11, CALD1, PFN1, HNRNPA2B1, ESYT2, TRA2B, EXOSC9, CNOT11, FAM204A, RAB3GAP2, ACVR1, POLR2M, SNX3, RAB11A, TMA7, PRR13, RPL32, NCKAP1, PTCD3,
RALY, WDR82, UBFD1, MTARC2, LIMK1, HSDL2, TOR1AIP1, SLA-11, DERL1, NAPG, FXR2, GPANK1, PLAC9, EIF2B1, NDFIP2, AP2A1, FLOT2, RAMP2, FARSB, MCRIP2, GRN, PHKG1, MEA1, RTCB, BRK1,
KIF1C, RAB3GAP1, MRPL45, C18orf25, HBB, PHTF2, CTSA, TESK1, ANP32A, LSM14A, BABAM1, ERGIC1, KIAA1671, E2F6, JPT1, SRP9, MRPS26, NDUFB6, CHPT1, UTP11, RANBP1, SIX1, ART1, AFF4, SMTNL2,
RPN1, LAMTOR3, MRPL13, BAG2, GOLPH3L, KCNJ11, WAPL, RMDN1, EPDR1, GORASP2, LEPROT, GPS2, ST3GAL3, HNRNPH3, P2RY1, ATP5MK, TOMM7, PGAM1, A0A5G2QCF0_PIG, LRPAP1, SPTB, LYPLA1, PJA2, AGPAT2, SLC30A9,
STX7, PALMD, NPC2, FILIP1, RIOK3, ETFB, KDELR1, CLNS1A, RNPEPL1, SMG5, SDC4, UBE2B, FUS, MRPS10, PSMC5, PPP4R3B, KYAT3, HADHA, CDKN1B, PRDX3, GPC1, SEPTIN2, MAPKAPK2, RHOBTB1, PCMT1,
CYLD, ADCY9, MARCHF6, ZBTB16, NAA15, GPBP1L1, LPIN1, CLIC4, MICU1, PSMA3, TMEM263, BOLA3, MRPS35, NDUFA5, HNRNPC, CCT7, TNFRSF12A, RBM38, PPP1R12B, HNRNPDL, HRC, ABHD5, AKR1B1, UROS, SERPINH1,
F1RN91_PIG, DHX15, CCNDBP1, TMEM248, PRKAR1A, UBR3, TFPI2, MLLT11, UBALD1, ATAD1, TOMM20, GBE1, PTPN1, COX7C, TVP23C, ELOB, MAZ, GNG10, MTCH1, SLC19A2, CDIP1, COMMD1, EFNA1, ALAS1, LARP4,
TRAM1, SRSF1, COQ2, RAB6A, WDR26, PHB2, SERINC1, SSBP1, ARF6, ARID5B, PRMT1, PNPLA2, ADSL, LIMS1, LONP2, THAP11, ARPC1A, PIP4K2B, WSB2, EMC2, MFGE8, STAT1, DUSP13B, CD59, CACNG1,
CREM, PSMB7, PAF1, GATC, NME1, ABLIM2, NCOA4, EIF3J, GTF2E2, H2AZ1, SUN2, POLR2C, NDUFS6, SSR1, ECH1, SNX5, ALDH2, ZGPAT, METAP2, VEZT, NOP58, MIEN1, VPS35, NABP2, MAP3K20

Identifier: BTO:0001103
Parent terms: is a muscle; part of vertebrate muscular system; part of skeletal system
Child terms with annotated genes: abdominal muscle (8501)
